Organism: Homo sapiens
Source: miEAA, NPInter mature

microRNAs (6):
- hsa-miR-376a-3p
- hsa-miR-5688
- hsa-miR-495-3p
- hsa-miR-877-3p
- hsa-miR-376b-3p
- hsa-miR-409-5p

microRNA set: AC079613.1
